# AGER-1

Organism: Homo sapiens
Source: LncTarD

Positively regulated targets (1):
- AGER (advanced glycosylation end-product specific receptor): Colorectal cancer, ceRNA(miR-182), cancer progression(-); PMID 32031046
